Transcription factor: HOXD8 (homeobox D8)
Species: Homo sapiens
Database: ChEA3 tissue library, lung
Content: genes co-expressed with the factor in samples of this tissue

Co-expressed genes (300):
PAQR9, KMT5AP1, RP11-697E2.7, RP13-395E19.2, CH17-39B16.5, RPL12P40, SP9, MTND5P27, PRAMEF17, FOXD4, RP11-1198D22.1, NPM1P11, AC078899.1, UBTFL8, RP11-603B24.1, RP11-1084J3.1, GIP, RP11-703I16.3, ALX1, RP3-455H14.1, RP11-175P19.2, FAM81A, JPH3, RP11-386M24.4, CTD-2299E8.1,
RP11-296E7.1, EEF1B2P3, RP4-673D20.6, MNX1, RPL6P25, CH17-39B16.1, RP11-1074O12.1, UBQLN4P1, MESP1, APLP1, TRIML2, CACNG7, TRIM67, PPP1R3F, EEF1A1P31, ATP6V1E2, PKMP2, CYCSP35, KCTD15, HTATSF1P1, C3orf80, SLC35F1, ANO5, GCGR, NRG2,
AC013470.6, SLC16A13, MAP3K10, ZSWIM9, RP11-820K3.2, LRRC4C, ZC2HC1C, RSKR, CACNA1A, ZNF280B, KLHL30, SHROOM1, METTL16, SHOX2, ZSCAN4, ADRA1B, DCLK2, AC009299.5, TXNRD3, HOXA10, OR8B7P, SSH1, EXOC3L4, UNKL, PLD5,
GRAPL, CCNL1, PHKA1, RPS14P4, TWNK, HOXD3, CPLX4, SLC2A4, LYPD4, KPNB1, NALF2, COMMD4, HOXA6, RNF122, RBFOX3, FOXO3B, UBE2SP2, GCNT3, PIGX, BRSK2, HOXD9, B4GALNT1, ADD2, CBX8, PHF21B,
CELSR3, HCN2, GATA4, RP11-421N8.1, MYADML, RP11-496I2.5, GUSBP9, BAP1, VPS37D, PPM1N, MIX23, RP11-324H7.1, PPP2R2C, KCNIP1, MEMO1, RP11-334E6.2, RP5-862P8.2, SCML2, GABRB3, SCARB1, NR6A1, AC091493.1, AMER3, RSRC1, PGD,
SRXN1, RPS7P1, MIR1915HG, NOG, WIPF3, SLC17A8, TRIM16, MRPS23, CSGALNACT1, ARSL, SMYD5, PPIAP19, SLC39A14, NIPA1, JADE3, MAP7, CDK8, TRPC1, RP11-65B7.2, ENPP1, FGF12, NRCAM, AKR1C3, PRAME, TTC39C,
ASPHD1, KXD1, FBXO17, SLC4A1, NKX2-5, TUB, SLC41A2, BAIAP2L2, UBA2, HCN4, RRS1, CYP2F2P, ART5, B4GALT6, DCLRE1C, TIMM50, SNAPC3, PRCP, RHPN2, RAB3IL1, RSPO3, CEBPG, SOX12, IGF2BP1, AKR1B10,
ABLIM2, SRC, NR0B1, OR7E126P, GABRA5, MIA2, CNNM1, TSKU, KIAA1549, FBXL17, SLC10A4, LHX2, SLC26A4, ABCB6, TLE6, FAM131C, CPLX2, HOXA13, AC009336.19, TRIM16L, PCDHA12, CTD-2026G22.1, TWIST1, GBP1P1, GSK3A,
CENPV, HCN3, PCNX2, SLC4A2, FOXD3, DIS3L, DARS2, ANKRD27, NEK8, AC000367.1, CT55, URI1, PLCD3, PFKP, G6PD, UCP1, SNORC, UCK2, FOXL2, THAP5, GSR, HOXC9, HKDC1, C1QL4, ZNF280A,
ARID3A, U2AF1L4, PIR, FADS3, SYT6, SOCS6, NKX3-1, PRG3, CACNA1E, SMO, RPS16, MOGAT3, RP11-123C21.2, CD99L2, ADRA2C, CH17-296N19.1, HDHD3, LGR4, FOXO1B, PJVK, HS3ST6, STPG2, LRFN4, KLLN, SLC45A4,
RIC8B, UGDH, BLVRB, EMX2, SMARCD1, FIZ1, NUS1P1, OCRL, LHX8, FBXO21, BPNT1, FAM234B, EFNA3, ADNP, KRT81, CEP152, MBLAC2, SLC3A2, RIMS3, PELP1, CCDC42, FOXD2, MGAT5B, ELOVL3, BICC1,
NQO1, SLC25A13, SMKR1, NEFL, GLI1, SNAP25, MAP7D2, BAK1P1, CNKSR2, GPX2, PCDHA5, QSOX2, TIGD2, RAD21L1, YWHAG, RP1-34L19.1, AIFM2, HAVCR1, PRMT1, LLNLF-187D8.1, AIFM1, ATP2A2, TM4SF18, SLC60A2P1, GLIS2
